Organism: Homo sapiens
Source: Human Protein Atlas

Genes (405):
- AC007325.2: (cell type enhanced, 6.8 nCPM)
- ADAMTS8: (cell type enhanced, 30.2 nCPM)
- ADARB2: (cell type enhanced, 621.0 nCPM)
- ADGRD2: (cell type enhanced, 221.4 nCPM)
- ADH7: (cell type enhanced, 244.6 nCPM)
- ADORA2B: (cell type enhanced, 81.9 nCPM)
- ADRB2: (cell type enhanced, 326.3 nCPM)
- AKAP8: (cell type enhanced, 289.3 nCPM)
- AKR1B10: (group enriched, 569.2 nCPM)
- ALDH3A1: (cell type enhanced, 645.5 nCPM)
- ALOX15: (group enriched, 119.7 nCPM)
- AMIGO2: (cell type enhanced, 92.4 nCPM)
- AMTN: (cell type enhanced, 37.8 nCPM)
- ANOS1: (cell type enhanced, 288.2 nCPM)
- ANXA8: (cell type enhanced, 57.0 nCPM)
- APOBEC3B: (cell type enhanced, 5.0 nCPM)
- AQP3: (cell type enhanced, 3864.2 nCPM)
- ARC: (cell type enhanced, 287.7 nCPM)
- AREG: (cell type enhanced, 3209.8 nCPM)
- ARHGEF35: (cell type enhanced, 5.7 nCPM)
- ARL6IP1: (cell type enhanced, 354.3 nCPM)
- ATF3: (cell type enhanced, 1805.0 nCPM)
- AURKB (aurora kinase B): (cell type enhanced, 59.6 nCPM)
- BARX1: (cell type enhanced, 3.7 nCPM)
- BBC3: (cell type enhanced, 259.1 nCPM)
- BDKRB1: (cell type enhanced, 36.6 nCPM)
- BEX2 (brain expressed X-linked 2): (cell type enhanced, 417.5 nCPM)
- BIRC5: (cell type enhanced, 169.3 nCPM)
- BMAL2: (cell type enhanced, 233.1 nCPM)
- BMP2: (cell type enhanced, 141.7 nCPM)
- BNC1: (cell type enhanced, 118.7 nCPM)
- BOP1: (cell type enhanced, 71.9 nCPM)
- BRD2: (cell type enhanced, 231.9 nCPM)
- C1orf74: (cell type enhanced, 6.8 nCPM)
- C1QBP: (cell type enhanced, 790.0 nCPM)
- CALML3: (group enriched, 1688.8 nCPM)
- CAMK1G: (cell type enhanced, 39.1 nCPM)
- CASP14: (cell type enhanced, 11.2 nCPM)
- CAV1: (cell type enhanced, 1117.4 nCPM)
- CBLN4: (group enriched, 20.9 nCPM)
- CBR1: (cell type enhanced, 683.6 nCPM)
- CCER2: (cell type enriched, 38.8 nCPM)
- CCL2: (cell type enhanced, 1001.1 nCPM)
- CCL27 (C-C motif chemokine ligand 27): (group enriched, 4.8 nCPM)
- CCL7: (cell type enhanced, 6.3 nCPM)
- CCN1: (cell type enhanced, 1411.8 nCPM)
- CD101: (cell type enhanced, 16.9 nCPM)
- CD200: (cell type enhanced, 214.7 nCPM)
- CD40: (cell type enhanced, 152.2 nCPM)
- CD70: (cell type enhanced, 25.8 nCPM)
- CD8B2: (cell type enhanced, 2.7 nCPM)
- CDC20: (cell type enhanced, 131.2 nCPM)
- CDCA4 (cell division cycle associated 4): (cell type enhanced, 93.8 nCPM)
- CDCP1: (cell type enhanced, 311.3 nCPM)
- CDH26: (cell type enhanced, 209.8 nCPM)
- CDH3 (cadherin 3): (cell type enhanced, 361.2 nCPM)
- CDKN1A: (cell type enhanced, 860.9 nCPM)
- CELSR1: (cell type enhanced, 211.2 nCPM)
- CEMIP: (cell type enhanced, 221.0 nCPM)
- CENPW: (cell type enhanced, 259.1 nCPM)
- CENPX: (cell type enhanced, 428.8 nCPM)
- CHEK1: (cell type enhanced, 91.9 nCPM)
- CHRNA7: (cell type enhanced, 36.5 nCPM)
- CHST9: (cell type enhanced, 1717.1 nCPM)
- CLCA2: (cell type enhanced, 217.0 nCPM)
- CLDN1: (cell type enhanced, 2094.0 nCPM)
- CLDN16: (group enriched, 122.2 nCPM)
- CLDN4: (cell type enhanced, 4215.3 nCPM)
- CLDN9: (cell type enhanced, 13.5 nCPM)
- CLEC2A: (group enriched, 26.1 nCPM)
- CLVS2 (clavesin 2): (cell type enhanced, 54.4 nCPM)
- COL17A1: (cell type enhanced, 1195.6 nCPM)
- COL4A5: (cell type enhanced, 621.4 nCPM)
- COL4A6 (collagen type IV alpha 6 chain): (cell type enhanced, 278.1 nCPM)
- COL7A1: (cell type enhanced, 108.0 nCPM)
- COMP: (group enriched, 205.9 nCPM)
- COMTD1: (cell type enhanced, 379.4 nCPM)
- CPA6: (cell type enhanced, 683.9 nCPM)
- CPSF4L: (cell type enhanced, 16.9 nCPM)
- CRABP2: (group enriched, 1650.7 nCPM)
- CRTAC1: (cell type enhanced, 172.0 nCPM)
- CTF1: (cell type enhanced, 21.0 nCPM)
- CXCL1: (cell type enhanced, 2022.4 nCPM)
- CXCL10: (cell type enhanced, 59.4 nCPM)
- CXCL14 (C-X-C motif chemokine ligand 14): (cell type enhanced, 3395.5 nCPM)
- CXCL2: (cell type enhanced, 4366.7 nCPM)
- CXCL3: (cell type enhanced, 1166.6 nCPM)
- CXCL8: (cell type enhanced, 12468.0 nCPM)
- CYC1: (cell type enhanced, 706.9 nCPM)
- CYP24A1 (cytochrome P450 family 24 subfamily A member 1): (cell type enhanced, 65.4 nCPM)
- DAND5: (cell type enhanced, 11.0 nCPM)
- DAPL1: (cell type enhanced, 930.0 nCPM)
- DEFB1: (cell type enhanced, 1425.1 nCPM)
- DLK2 (delta like non-canonical Notch ligand 2): (group enriched, 70.1 nCPM)
- DMRT3: (cell type enhanced, 12.3 nCPM)
- DMRTA2: (cell type enhanced, 13.5 nCPM)
- DSC3 (desmocollin 3): (cell type enhanced, 836.6 nCPM)
- DSG1: (group enriched, 335.3 nCPM)
- DSG3: (group enriched, 1625.9 nCPM)
- DSG4: (cell type enhanced, 3.6 nCPM)
- DSP: (cell type enhanced, 1933.0 nCPM)
- DST: (cell type enhanced, 4071.0 nCPM)
- DTYMK: (cell type enhanced, 161.6 nCPM)
- DUSP7: (cell type enhanced, 97.8 nCPM)
- EBPL (EBP like): (cell type enhanced, 383.8 nCPM)
- EDN1: (cell type enhanced, 356.3 nCPM)
- EEF1AKMT4: (cell type enhanced, 3.5 nCPM)
- EFNA2 (ephrin A2): (cell type enhanced, 36.2 nCPM)
- EFNB1: (cell type enhanced, 112.0 nCPM)
- EGR1: (cell type enhanced, 1777.0 nCPM)
- EIF4EBP1: (cell type enhanced, 492.6 nCPM)
- ENO1: (cell type enhanced, 2585.6 nCPM)
- ENSG00000254979: (cell type enhanced, 6.3 nCPM)
- ENSG00000283201: (cell type enhanced, 19.0 nCPM)
- ENSG00000289700: (cell type enhanced, 29.8 nCPM)
- ENSG00000289724: (cell type enhanced, 7.3 nCPM)
- EPPK1: (cell type enhanced, 124.4 nCPM)
- ERRFI1: (cell type enhanced, 1275.1 nCPM)
- EYA2: (cell type enhanced, 780.6 nCPM)
- F12: (cell type enhanced, 174.7 nCPM)
- FABP5: (group enriched, 7537.5 nCPM)
- FAM110C: (cell type enhanced, 327.0 nCPM)
- FAM25G: (cell type enhanced, 2.7 nCPM)
- FAT2: (cell type enhanced, 108.1 nCPM)
- FGF19: (group enriched, 21.5 nCPM)
- FGFBP1: (cell type enhanced, 892.8 nCPM)
- FJX1: (cell type enhanced, 37.7 nCPM)
- FLRT3: (cell type enhanced, 168.0 nCPM)
- FOSL1: (cell type enhanced, 527.0 nCPM)
- FOXC1: (cell type enhanced, 220.8 nCPM)
- FOXE1 (forkhead box E1): (cell type enhanced, 15.9 nCPM)
- FOXN1: (cell type enhanced, 24.2 nCPM)
- FRMD6: (cell type enhanced, 452.9 nCPM)
- FSCN1: (cell type enhanced, 211.5 nCPM)
- GABRQ: (cell type enhanced, 5.9 nCPM)
- GADD45A: (cell type enhanced, 2899.7 nCPM)
- GADD45B: (cell type enhanced, 2078.3 nCPM)
- GANC: (cell type enhanced, 273.5 nCPM)
- GBP1: (cell type enhanced, 753.5 nCPM)
- GBP6: (group enriched, 474.7 nCPM)
- GDF6: (cell type enhanced, 7.6 nCPM)
- GDNF: (group enriched, 70.5 nCPM)
- GDPD2: (cell type enhanced, 46.2 nCPM)
- GJB3: (group enriched, 189.9 nCPM)
- GJB5: (group enriched, 146.2 nCPM)
- GPNMB: (cell type enhanced, 316.4 nCPM)
- GPR3: (cell type enhanced, 5.3 nCPM)
- GPR87: (group enriched, 378.7 nCPM)
- GSDMC: (group enriched, 4.5 nCPM)
- GSTM1: (cell type enhanced, 7.5 nCPM)
- GSTP1: (cell type enhanced, 7640.2 nCPM)
- H1-1: (group enriched, 29.5 nCPM)
- H1-10: (cell type enhanced, 770.1 nCPM)
- H2AZ1: (cell type enhanced, 1905.9 nCPM)
- HAP1: (cell type enhanced, 144.8 nCPM)
- HAS3: (cell type enhanced, 127.4 nCPM)
- HBEGF: (cell type enhanced, 464.9 nCPM)
- HCAR2: (group enriched, 444.6 nCPM)
- HCAR3: (cell type enhanced, 150.2 nCPM)
- HDX (highly divergent homeobox): (cell type enhanced, 174.0 nCPM)
- HEPHL1: (cell type enhanced, 37.6 nCPM)
- HES2: (cell type enhanced, 89.6 nCPM)
- HES7 (hes family bHLH transcription factor 7): (cell type enhanced, 5.7 nCPM)
- HIPK4: (cell type enhanced, 36.2 nCPM)
- HOXA13: (cell type enhanced, 26.5 nCPM)
- HOXA5: (cell type enhanced, 3.9 nCPM)
- HOXA6: (cell type enhanced, 1.8 nCPM)
- HOXB8: (group enriched, 7.9 nCPM)
- HOXB9 (homeobox B9): (cell type enhanced, 9.7 nCPM)
- HOXC11 (homeobox C11): (cell type enhanced, 4.3 nCPM)
- HOXC12: (cell type enhanced, 1.1 nCPM)
- HOXD10: (cell type enhanced, 77.9 nCPM)
- HOXD11: (cell type enhanced, 12.9 nCPM)
- HOXD13: (cell type enhanced, 17.7 nCPM)
- HSD17B13: (cell type enhanced, 42.1 nCPM)
- HSPA5 (heat shock protein family A (Hsp70) member 5): (cell type enhanced, 2675.2 nCPM)
- HSPB1 (heat shock protein family B (small) member 1): (cell type enhanced, 10114.9 nCPM)
- IFFO2: (cell type enhanced, 260.5 nCPM)
- IFIT3 (interferon induced protein with tetratricopeptide repeats 3): (cell type enhanced, 413.1 nCPM)
- IL13RA2: (group enriched, 100.1 nCPM)
- IL1A (interleukin 1 alpha): (cell type enhanced, 227.6 nCPM)
- IL20: (group enriched, 50.5 nCPM)
- IL20RB: (cell type enhanced, 174.1 nCPM)
- IL23A: (cell type enhanced, 54.8 nCPM)
- IL33: (cell type enhanced, 262.6 nCPM)
- IL33R: (group enriched, 119.9 nCPM)
- IL36R: (cell type enhanced, 71.9 nCPM)
- IMPA2: (cell type enhanced, 477.5 nCPM)
- IRX4: (cell type enhanced, 56.0 nCPM)
- ITGA2: (cell type enhanced, 1195.1 nCPM)
- ITGB4: (cell type enhanced, 319.2 nCPM)
- ITGB6: (cell type enhanced, 278.9 nCPM)
- ITPKC: (cell type enhanced, 736.5 nCPM)
- JAG2: (cell type enhanced, 38.8 nCPM)
- KBTBD7: (cell type enhanced, 187.3 nCPM)
- KCNK7: (cell type enhanced, 53.0 nCPM)
- KLC3: (cell type enhanced, 119.6 nCPM)
- KLF5: (cell type enhanced, 1194.1 nCPM)
- KREMEN2: (group enriched, 14.7 nCPM)
- KRT14: (group enriched, 32869.7 nCPM)
- KRT15: (cell type enriched, 8444.0 nCPM)
- KRT16: (group enriched, 2585.0 nCPM)
- KRT17: (cell type enhanced, 6663.4 nCPM)
- KRT222 (keratin 222): (cell type enhanced, 4.5 nCPM)
- KRT27: (cell type enhanced, 3.4 nCPM)
- KRT31: (cell type enhanced, 7.9 nCPM)
- KRT32: (cell type enriched, 37.6 nCPM)
- KRT5: (group enriched, 12161.5 nCPM)
- KRT75: (cell type enhanced, 3.4 nCPM)
- KRT86: (cell type enhanced, 131.2 nCPM)
- KRT9: (cell type enhanced, 2.5 nCPM)
- LAD1: (cell type enhanced, 61.8 nCPM)
- LAMA3: (cell type enhanced, 2325.5 nCPM)
- LAMB3: (cell type enhanced, 601.5 nCPM)
- LAMB4: (cell type enhanced, 100.7 nCPM)
- LAMC1: (cell type enhanced, 814.0 nCPM)
- LAMC2: (cell type enriched, 5218.8 nCPM)
- LAYN: (cell type enhanced, 89.8 nCPM)
- LCE1C: (cell type enriched, 11.2 nCPM)
- LGALS7: (group enriched, 296.1 nCPM)
- LIF: (cell type enhanced, 120.7 nCPM)
- LOXL4: (cell type enhanced, 60.9 nCPM)
- LRRC8E: (cell type enhanced, 21.4 nCPM)
- LY6D: (group enriched, 7329.2 nCPM)
- MAFF: (cell type enhanced, 771.6 nCPM)
- MAPKBP1: (cell type enhanced, 256.6 nCPM)
- MET: (cell type enhanced, 520.8 nCPM)
- MIB2: (cell type enhanced, 217.0 nCPM)
- MMP10: (cell type enhanced, 174.5 nCPM)
- MMP13: (cell type enhanced, 4.6 nCPM)
- MMP7: (cell type enhanced, 607.4 nCPM)
- MMRN2: (cell type enhanced, 78.0 nCPM)
- MOXD1: (cell type enhanced, 92.9 nCPM)
- MRGPRX3: (cell type enhanced, 3.5 nCPM)
- MROH2A: (cell type enhanced, 5.0 nCPM)
- MRPL11: (cell type enhanced, 259.2 nCPM)
- MT2A: (cell type enhanced, 11983.6 nCPM)
- MT4: (group enriched, 23.9 nCPM)
- MYC: (cell type enhanced, 745.2 nCPM)
- NCOA7: (cell type enhanced, 1214.6 nCPM)
- NECTIN1: (cell type enhanced, 180.7 nCPM)
- NHLH2: (cell type enhanced, 7.4 nCPM)
- NHP2 (NHP2 ribonucleoprotein): (cell type enhanced, 645.7 nCPM)
- NIPAL4: (cell type enhanced, 29.0 nCPM)
- NKX1-2: (cell type enhanced, 2.1 nCPM)
- NKX2-3: (cell type enhanced, 23.5 nCPM)
- NKX2-8: (cell type enhanced, 7.3 nCPM)
- NMU: (group enriched, 344.3 nCPM)
- NOP16 (NOP16 nucleolar protein): (cell type enhanced, 235.1 nCPM)
- NOS2: (cell type enhanced, 27.8 nCPM)
- NOTO: (cell type enhanced, 1.4 nCPM)
- NPBWR1: (cell type enhanced, 2.4 nCPM)
- NPM3: (cell type enhanced, 228.6 nCPM)
- NPPC: (cell type enhanced, 73.2 nCPM)
- NTN1: (cell type enhanced, 534.7 nCPM)
- NUDT1: (cell type enhanced, 175.1 nCPM)
- NUDT10: (cell type enhanced, 29.9 nCPM)
- NUDT11: (cell type enhanced, 26.6 nCPM)
- NUDT8 (nudix hydrolase 8): (cell type enhanced, 193.6 nCPM)
- OLFM2: (cell type enhanced, 140.0 nCPM)
- OR5AU1: (cell type enhanced, 2.0 nCPM)
- OR7C1: (cell type enhanced, 28.9 nCPM)
- OSMR (oncostatin M receptor): (cell type enhanced, 481.6 nCPM)
- OTOP3: (cell type enhanced, 14.7 nCPM)
- OTX1: (cell type enhanced, 21.8 nCPM)
- PAK6: (cell type enhanced, 33.9 nCPM)
- PANX1: (cell type enhanced, 129.4 nCPM)
- PAWR: (cell type enhanced, 740.2 nCPM)
- PCDH7: (cell type enhanced, 1177.1 nCPM)
- PCP4L1: (cell type enhanced, 62.4 nCPM)
- PER2: (cell type enhanced, 338.0 nCPM)
- PERP: (cell type enhanced, 3681.7 nCPM)
- PHLDA3: (cell type enhanced, 173.3 nCPM)
- PI15: (group enriched, 187.0 nCPM)
- PITX1: (cell type enhanced, 919.0 nCPM)
- PKP1 (plakophilin 1): (group enriched, 402.7 nCPM)
- PKP3: (cell type enhanced, 314.4 nCPM)
- PLA2G4E: (cell type enhanced, 42.4 nCPM)
- PLAU (plasminogen activator, urokinase): (group enriched, 1854.9 nCPM)
- PLAUR: (cell type enhanced, 3927.4 nCPM)
- PLEK2: (cell type enhanced, 125.3 nCPM)
- PLEKHA4: (cell type enhanced, 104.3 nCPM)
- PLEKHS1: (cell type enhanced, 143.0 nCPM)
- PLK2: (cell type enhanced, 262.5 nCPM)
- PLP2: (cell type enhanced, 1130.9 nCPM)
- PMAIP1: (cell type enhanced, 663.3 nCPM)
- PNLIPRP3: (cell type enhanced, 9.8 nCPM)
- POLR1G: (cell type enhanced, 107.9 nCPM)
- POSTN: (cell type enhanced, 226.5 nCPM)
- POU3F1: (cell type enhanced, 84.3 nCPM)
- PPP1R14C: (cell type enhanced, 369.8 nCPM)
- PPP1R15A: (cell type enhanced, 1707.9 nCPM)
- PRODH: (group enriched, 7.1 nCPM)
- PRSS23: (cell type enhanced, 1028.3 nCPM)
- PRX: (cell type enhanced, 44.2 nCPM)
- PRXL2A: (cell type enhanced, 605.5 nCPM)
- PTGFRN: (cell type enhanced, 115.6 nCPM)
- PTGS2: (cell type enhanced, 666.1 nCPM)
- PTTG1: (cell type enhanced, 520.4 nCPM)
- RAN: (cell type enhanced, 1497.6 nCPM)
- RAP2B: (cell type enhanced, 634.3 nCPM)
- RASSF10: (cell type enhanced, 33.4 nCPM)
- RASSF6: (cell type enhanced, 327.1 nCPM)
- RGS12: (cell type enhanced, 494.6 nCPM)
- RGS14: (cell type enhanced, 147.8 nCPM)
- RHBDL1: (cell type enhanced, 39.0 nCPM)
- RHOV: (cell type enhanced, 533.8 nCPM)
- RIN1 (Ras and Rab interactor 1): (cell type enhanced, 54.6 nCPM)
- RND3: (cell type enhanced, 1448.9 nCPM)
- RNF227: (cell type enhanced, 31.7 nCPM)
- RNF39: (cell type enhanced, 1.1 nCPM)
- RPL22L1: (cell type enhanced, 806.6 nCPM)
- RPS4Y1: (cell type enhanced, 1214.7 nCPM)
- RSAD2: (cell type enhanced, 108.6 nCPM)
- RTP4: (cell type enhanced, 46.1 nCPM)
- S100A2: (group enriched, 20239.3 nCPM)
- S1PR5 (sphingosine-1-phosphate receptor 5): (cell type enhanced, 23.3 nCPM)
- SACK1B: (cell type enhanced, 258.9 nCPM)
- SACK1C: (cell type enhanced, 46.1 nCPM)
- SACK1F: (cell type enhanced, 88.1 nCPM)
- SACK1G (scaffolding CK1 anchoring protein G): (cell type enhanced, 80.4 nCPM)
- SAT1: (cell type enhanced, 11105.2 nCPM)
- SCN2B: (cell type enhanced, 9.1 nCPM)
- SDK1: (cell type enhanced, 1787.8 nCPM)
- SEMA4A: (cell type enhanced, 646.3 nCPM)
- SEMG1: (cell type enhanced, 1.8 nCPM)
- SERPINB2 (serpin family B member 2): (group enriched, 94.8 nCPM)
- SERPINB3: (cell type enhanced, 2209.8 nCPM)
- SERPINB5: (group enriched, 963.4 nCPM)
- SERPINB7: (cell type enhanced, 82.8 nCPM)
- SERPINE3 (serpin family E member 3): (cell type enhanced, 119.7 nCPM)
- SFN (stratifin): (group enriched, 6517.9 nCPM)
- SH2D5: (group enriched, 3.9 nCPM)
- SIK1: (cell type enhanced, 14.5 nCPM)
- SIM2: (cell type enhanced, 99.7 nCPM)
- SIX2: (cell type enhanced, 20.1 nCPM)
- SLC25A10: (cell type enhanced, 68.5 nCPM)
- SLC25A44: (cell type enhanced, 170.6 nCPM)
- SLC38A2: (cell type enhanced, 1107.2 nCPM)
- SLC39A2: (cell type enhanced, 14.9 nCPM)
- SLC7A3: (cell type enhanced, 4.0 nCPM)
- SLITRK6: (cell type enhanced, 95.2 nCPM)
- SNAI2: (cell type enhanced, 121.1 nCPM)
- SNX31: (cell type enhanced, 229.4 nCPM)
- SOX15: (group enriched, 203.3 nCPM)
- SP5: (cell type enhanced, 11.9 nCPM)
- SP8: (group enriched, 15.6 nCPM)
- SPSB1: (cell type enhanced, 427.1 nCPM)
- SRD5A1: (cell type enhanced, 186.0 nCPM)
- SRF: (cell type enhanced, 117.3 nCPM)
- SULT1E1: (cell type enhanced, 51.3 nCPM)
- SYT8: (cell type enhanced, 80.8 nCPM)
- SYTL1: (cell type enhanced, 222.8 nCPM)
- TACSTD2: (cell type enhanced, 7482.4 nCPM)
- TAS1R2: (group enriched, 4.0 nCPM)
- TBC1D3D: (group enriched, 1.2 nCPM)
- TFAP2C: (cell type enhanced, 127.9 nCPM)
- TFCP2L1 (transcription factor CP2 like 1): (cell type enhanced, 1409.5 nCPM)
- TFPI2: (cell type enhanced, 2412.4 nCPM)
- TG: (cell type enhanced, 129.9 nCPM)
- TGIF1 (TGFB induced factor homeobox 1): (cell type enhanced, 679.8 nCPM)
- THSD1: (cell type enhanced, 39.6 nCPM)
- THSD4: (cell type enhanced, 1633.6 nCPM)
- TIMM13: (cell type enhanced, 716.7 nCPM)
- TIMM8A: (cell type enhanced, 78.0 nCPM)
- TK1 (thymidine kinase 1): (cell type enhanced, 187.9 nCPM)
- TKT: (cell type enhanced, 1040.5 nCPM)
- TLCD1: (cell type enhanced, 64.8 nCPM)
- TLCD3A: (cell type enhanced, 57.0 nCPM)
- TLX1: (cell type enhanced, 8.6 nCPM)
- TMEM271: (group enriched, 4.0 nCPM)
- TMPRSS4 (transmembrane serine protease 4): (cell type enhanced, 445.5 nCPM)
- TNC: (cell type enhanced, 617.3 nCPM)
- TNFRSF12A: (cell type enhanced, 901.0 nCPM)
- TNFRSF18: (cell type enhanced, 123.2 nCPM)
- TNFSF15: (cell type enhanced, 48.7 nCPM)
- TNFSF18 (TNF superfamily member 18): (cell type enhanced, 22.3 nCPM)
- TNFSF9: (cell type enhanced, 69.8 nCPM)
- TNS4: (cell type enhanced, 407.0 nCPM)
- TOMM22: (cell type enhanced, 367.6 nCPM)
- TOMM40: (cell type enhanced, 250.8 nCPM)
- TP53AIP1: (group enriched, 158.2 nCPM)
- TP63: (cell type enhanced, 759.5 nCPM)
- TRAF3IP2 (TRAF3 interacting protein 2): (cell type enhanced, 279.2 nCPM)
- TRAF4 (TNF receptor associated factor 4): (cell type enhanced, 225.7 nCPM)
- TRIB1: (cell type enhanced, 416.3 nCPM)
- TRIM29: (group enriched, 674.8 nCPM)
- TRIM7: (cell type enhanced, 101.3 nCPM)
- TROAP: (cell type enhanced, 49.6 nCPM)
- TSLP: (cell type enhanced, 43.3 nCPM)
- TXNDC17: (cell type enhanced, 1239.2 nCPM)
- UCN2: (cell type enhanced, 3.2 nCPM)
- UGT1A6: (cell type enhanced, 1.4 nCPM)
- UGT2A1: (cell type enhanced, 21.0 nCPM)
- ULBP1: (cell type enhanced, 4.2 nCPM)
- VSNL1: (cell type enhanced, 242.5 nCPM)
- VWA2: (cell type enhanced, 51.1 nCPM)
- WFDC5: (group enriched, 46.0 nCPM)
- WNT10A: (cell type enhanced, 27.4 nCPM)
- WNT16: (cell type enhanced, 8.4 nCPM)
- WNT3A: (cell type enhanced, 30.3 nCPM)
- WNT5B: (cell type enhanced, 217.3 nCPM)
- ZC3H12A: (cell type enhanced, 350.2 nCPM)
- ZFAND5: (cell type enhanced, 1214.2 nCPM)
- ZNF165: (cell type enhanced, 309.7 nCPM)

Gene class: Elevated expression in Basal cells (cell type group)
